Set: Mouse Motor Cortex-cluster-Vip+ Mybpc1+ GABAergic Neuron 3
Species: Mus musculus
Database: Enrichr library Azimuth 2023
Set type: marker genes of a cell type
Resource: https://azimuth.hubmapconsortium.org/

Genes (9):
- Ryr3 (ryanodine receptor 3)
- Grik1 (glutamate receptor, ionotropic, kainate 1)
- Vip (vasoactive intestinal polypeptide)
- Limch1 (LIM and calponin homology domains 1)
- Dcc (DCC netrin 1 receptor)
- Mybpc1 (myosin binding protein C, slow-type)
- Synpr (synaptoporin)
- Cacna1a (calcium channel, voltage-dependent, P/Q type, alpha 1A subunit)
- Adarb2 (adenosine deaminase, RNA-specific, B2)
